Srf (serum response factor) (part 4 of 4)
Mus musculus, TFLink, small- and large-scale evidence

Targets, continued:
Setd5, Setd6, Setd7, Setdb2, Setmar, Setx, Sez6, Sf1, Sf3a1, Sf3a2, Sf3a3, Sf3b1, Sf3b2, Sf3b3, Sf3b4, Sf3b6, Sfi1, Sfmbt1, Sfmbt2, Sfn, Sfpq, Sfr1, Sfrp1, Sfrp4, Sfswap,
Sft2d1, Sft2d2, Sfxn1, Sfxn2, Sfxn3, Sfxn4, Sfxn5, Sgca, Sgcb, Sgcd, Sgce, Sgcz, Sgf29, Sgk1, Sgk2, Sgms1, Sgms2, Sgo1, Sgo2, Sgpl1, Sgsh, Sgsm1, Sgsm2, Sgsm3, Sgta,
Sgtb, Sh2b1, Sh2b2, Sh2b3, Sh2d1b1, Sh2d2a, Sh2d3c, Sh2d4a, Sh2d5, Sh2d6, Sh3bgr, Sh3bgrl2, Sh3bgrl3, Sh3bp1, Sh3bp2, Sh3bp4, Sh3bp5, Sh3bp5l, Sh3d19, Sh3gl1, Sh3gl2, Sh3gl3, Sh3glb1, Sh3glb2, Sh3kbp1,
Sh3pxd2b, Sh3rf1, Sh3rf2, Sh3rf3, Sh3tc1, Sh3tc2, Sh3yl1, Shank1, Shank2, Shank3, Sharpin, Shb, Shc1, Shc4, Shcbp1, Shcbp1l, Shf, Shfl, Shisa2, Shisa4, Shisa5, Shisa7, Shisal1, Shisal2a, Shkbp1,
Shld1, Shld2, Shmt1, Shoc2, Shox2, Shpk, Shprh, Shq1, Shroom1, Shroom2, Shroom3, Shroom4, Siae, Siah1b, Sidt2, Siglec15, Siglecg, Sigmar1, Sik1, Sik2, Sik3, Sike1, Sil1, Simc1, Sin3a,
Sin3b, Sinhcaf, Sipa1, Sipa1l1, Sipa1l3, Sir2l1, Siral2, Sirpa, Sirpd, Sirt1, Sirt2, Sirt3, Sirt4, Sirt6, Sirt7, Siva1, Six1, Six2, Six4, Six5, Ska2, Ska3, Skap2, Ski, Skic2,
Skic3, Skic8, Skida1, Skil, Skint11, Skp1, Skp2, Slain2, Slbp, Slc10a3, Slc10a6, Slc10a7, Slc11a1, Slc11a2, Slc12a2, Slc12a4, Slc12a6, Slc12a7, Slc12a8, Slc12a9, Slc13a2, Slc13a4, Slc13a5, Slc14a1, Slc15a4,
Slc16a1, Slc16a10, Slc16a11, Slc16a13, Slc16a14, Slc16a3, Slc16a4, Slc16a6, Slc16a9, Slc17a5, Slc17a7, Slc17a9, Slc18b1, Slc19a1, Slc19a2, Slc19a3, Slc1a1, Slc1a2, Slc1a3, Slc1a4, Slc1a5, Slc20a1, Slc20a2, Slc22a15, Slc22a21,
Slc22a23, Slc22a4, Slc22a5, Slc23a1, Slc23a2, Slc23a4, Slc24a3, Slc24a4, Slc25a1, Slc25a10, Slc25a11, Slc25a12, Slc25a13, Slc25a14, Slc25a15, Slc25a16, Slc25a17, Slc25a19, Slc25a20, Slc25a21, Slc25a22, Slc25a23, Slc25a25, Slc25a26, Slc25a27,
Slc25a28, Slc25a29, Slc25a3, Slc25a30, Slc25a32, Slc25a33, Slc25a35, Slc25a36, Slc25a38, Slc25a39, Slc25a4, Slc25a40, Slc25a42, Slc25a44, Slc25a45, Slc25a46, Slc25a5, Slc25a51, Slc25a53, Slc26a11, Slc26a2, Slc26a6, Slc26a8, Slc27a3, Slc27a4,
Slc29a1, Slc29a2, Slc29a3, Slc2a1, Slc2a10, Slc2a12, Slc2a13, Slc2a3, Slc2a4, Slc2a5, Slc2a6, Slc2a8, Slc2a9, Slc30a1, Slc30a2, Slc30a3, Slc30a4, Slc30a5, Slc30a6, Slc30a7, Slc30a9, Slc31a1, Slc31a2, Slc33a1, Slc33a2,
Slc34a2, Slc35a1, Slc35a2, Slc35a3, Slc35a4, Slc35a5, Slc35b1, Slc35b2, Slc35b3, Slc35b4, Slc35c1, Slc35d1, Slc35d2, Slc35e1, Slc35e2, Slc35e3, Slc35e4, Slc35f1, Slc35f3, Slc35f5, Slc35f6, Slc35g1, Slc35h1, Slc36a1, Slc36a4,
Slc37a1, Slc37a2, Slc37a3, Slc37a4, Slc38a1, Slc38a10, Slc38a12, Slc38a2, Slc38a4, Slc38a6, Slc38a7, Slc38a8, Slc39a1, Slc39a10, Slc39a11, Slc39a13, Slc39a14, Slc39a3, Slc39a6, Slc39a7, Slc39a8, Slc39a9, Slc3a2, Slc40a1, Slc41a1,
Slc41a2, Slc41a3, Slc43a1, Slc43a2, Slc44a1, Slc44a3, Slc45a2, Slc45a4, Slc46a1, Slc46a3, Slc47a2, Slc48a1, Slc49a3, Slc49a4, Slc4a11, Slc4a1ap, Slc4a2, Slc4a3, Slc4a4, Slc4a7, Slc4a8, Slc50a1, Slc52a2, Slc52a3, Slc5a3,
Slc5a5, Slc5a6, Slc5a8, Slc60a1, Slc60a2a, Slc60a2b, Slc61a1, Slc66a1, Slc66a2, Slc66a3, Slc67a2, Slc68a1, Slc68a2, Slc6a12, Slc6a19, Slc6a2, Slc6a21, Slc6a3, Slc6a4, Slc6a6, Slc6a8, Slc71a2, Slc72a1, Slc75a1, Slc7a1,
Slc7a10, Slc7a11, Slc7a4, Slc7a5, Slc7a6, Slc7a6os, Slc7a7, Slc8a2, Slc8b1, Slc9a1, Slc9a4, Slc9a5, Slc9a8, Slc9b1, Slc9c1, Slc9d1, Slco1a4, Slco1a5, Slco1a6, Slco1b2, Slco3a1, Slco4a1, Slco5a1, Slf1, Slf2,
Slfn3, Slirp, Slit2, Slitrk5, Slitrk6, Slk, Slmap, Slpi, Sltm, Slu7, Slx1b, Slx4, Slx4ip, Slx9, Smad1, Smad2, Smad3, Smad4, Smad5, Smad6, Smad7, Smagp, Smap2, Smarca4, Smarca5,
Smarcad1, Smarcal1, Smarcb1, Smarcc1, Smarcc2, Smarcd1, Smarcd2, Smarcd3, Smarce1, Smc1a, Smc1b, Smc2, Smc3, Smc4, Smc5, Smc6, Smchd1, Smcr8, Smdt1, Smg1, Smg5, Smg6, Smg7, Smg8, Smg9,
Smim1, Smim10l1, Smim11, Smim12, Smim13, Smim14, Smim15, Smim17, Smim19, Smim20, Smim22, Smim26, Smim29, Smim3, Smim30, Smim33, Smim45, Smim5, Smim7, Smim8, Smn1, Smndc1, Smo, Smok2a, Smox,
Smpd1, Smpd2, Smpd3, Smpd4, Smpd5, Smpdl3b, Smpx, Sms, Smtn, Smu1, Smurf1, Smurf2, Smyd1, Smyd2, Smyd3, Smyd4, Smyd5, Snai1, Snai2, Snap23, Snap29, Snap47, Snap91, Snapc1, Snapc2,
Snapc3, Snapc4, Snapc5, Snapin, Sncb, Snd1, Sned1, Snf8, Snhg11, Snhg16, Snip1, Snn, Snrk, Snrnp200, Snrnp25, Snrnp27, Snrnp35, Snrnp40, Snrnp48, Snrnp70, Snrpa, Snrpa1, Snrpb, Snrpb2, Snrpc,
Snrpd1, Snrpd2, Snrpd3, Snrpe, Snrpf, Snrpg, Sntb2, Sntg2, Snu13, Snupn, Snw1, Snx1, Snx10, Snx11, Snx12, Snx13, Snx14, Snx15, Snx16, Snx17, Snx18, Snx19, Snx2, Snx21, Snx24,
Snx25, Snx27, Snx29, Snx3, Snx30, Snx31, Snx32, Snx33, Snx4, Snx5, Snx6, Snx7, Snx8, Snx9, Soat1, Soat2, Socs1, Socs2, Socs3, Socs4, Socs5, Socs6, Socs7, Sod1, Sod2,
Son, Sorbs2, Sorcs2, Sorl1, Sort1, Sos1, Sowahb, Sowahc, Sox11, Sox12, Sox13, Sox15, Sox21, Sox4, Sox6, Sox7, Sox8, Sox9, Sp1, Sp100, Sp140l2, Sp2, Sp3, Sp4, Spa17,
Spaar, Spaca3, Spaca6, Spaca9, Spag1, Spag4, Spag5, Spag6, Spag7, Spag9, Sparc, Spart, Spast, Spata1, Spata13, Spata17, Spata2, Spata20, Spata24, Spata2l, Spata3, Spata31e2, Spata31f3, Spata33, Spata6,
Spata6l, Spata7, Spats1, Spats2, Spats2l, Spc24, Spc25, Spcs1, Spcs2, Spcs3, Spdl1, Spdye4b, Specc1, Specc1l, Speer4c2, Speer4e1, Speer4e2, Spef1, Spef1l, Spef2, Speg, Spg11, Spg21, Spg7, Sphk1,
Sphk2, Sphkap, Spice1, Spidr, Spin2c, Spin4, Spindoc, Spink10, Spint2, Spire2, Spmap2, Spmap2l, Spmip2, Spmip7, Spns1, Spns2, Spock1, Spop, Spopl, Spout1, Spp1, Sppl2a, Sppl2b, Sppl3, Spr,
Spred1, Spred2, Spred3, Spring1, Sprr1a, Sprr2k, Sprtn, Spry1, Spry2, Spry4, Spryd3, Spryd4, Spryd7, Spsb1, Spsb2, Spsb3, Spsb4, Spta1, Sptan1, Sptbn1, Sptbn4, Sptlc1, Sptlc2, Sptssa, Sptssb,
Spty2d1, Sqle, Sqor, Sqstm1, Sra1, Srbd1, Src, Srcap, Srcin1, Srd5a1, Srd5a3, Srebf1, Srebf2, Srek1ip1, Srf, Srfbp1, Srgap1, Srgap2, Srgap3, Sri, Srl, Srm, Srp14, Srp19, Srp68,
Srp72, Srp9, Srpk1, Srpk2, Srpk3, Srpra, Srprb, Srr, Srrd, Srrm1, Srrm2, Srrm3, Srrt, Srsf1, Srsf10, Srsf11, Srsf12, Srsf2, Srsf3, Srsf4, Srsf5, Srsf6, Srsf7, Srsf9, Srxn1,
Ss18, Ss18l1, Ss18l2, Ssb, Ssbp1, Ssbp2, Ssbp3, Ssbp4, Ssc4d, Ssh1, Ssh2, Ssh3, Ssmem1, Ssna1, Ssr1, Ssr2, Ssr3, Ssr4, Ssrp1, Sstr2, Ssu72, Ssx2ip, St13, St18, St3gal2,
St3gal3, St3gal4, St3gal5, St6gal1, St6galnac2, St6galnac4, St6galnac6, St7, St7l, St8sia1, St8sia2, St8sia4, St8sia6, Stac3, Stag1, Stag2, Stag3, Stam, Stam2, Stambp, Stap2, Stard10, Stard13, Stard3, Stard3nl,
Stard4, Stard5, Stard6, Stard7, Stard8, Stard9, Stat3, Stat5a, Stat6, Stau1, Stau2, Stbd1, Steap1, Steap2, Steap3, Steap4, Stil, Stim1, Stim2, Stimate, Sting1, Stip1, Stk10, Stk11, Stk11ip,
Stk16, Stk17b, Stk24, Stk25, Stk26, Stk3, Stk32b, Stk32c, Stk35, Stk36, Stk38l, Stk4, Stk40, Stkld1, Stmn1, Stn1, Stom, Stoml1, Stoml2, Ston1, Ston2, Stox1, Stox2, Stpg1, Stpg2,
Stra6l, Strada, Stradb, Strap, Strbp, Strip1, Strip2, Strn3, Strn4, Stt3a, Stt3b, Stub1, Stum, Stx11, Stx12, Stx16, Stx17, Stx18, Stx1a, Stx2, Stx3, Stx4a, Stx5a, Stx6, Stx7,
Stx8, Stxbp1, Stxbp2, Stxbp3, Stxbp4, Stxbp5, Stxbp6, Styk1, Styx, Styxl1, Sub1, Sucla2, Suclg1, Suclg2, Suco, Suds3, Sufu, Sugct, Sugp1, Sugp2, Sugt1, Sulf2, Sult1b1, Sult1d1, Sult2b1,
Sult6b1, Sumf1, Sumf2, Sumo1, Sumo2, Sumo3, Sun1, Sun2, Suox, Supt16, Supt20, Supt3, Supt4a, Supt5, Supt6, Supt7l, Supv3l1, Surf1, Surf2, Surf4, Surf6, Susd1, Susd6, Suv39h1, Suv39h2,
Suz12, Sva, Svbp, Svep1, Svil, Svip, Svop, Svopl, Swap70, Swi5, Swsap1, Swt1, Syap1, Sybu, Syce2, Sycp2, Sycp2l, Syde2, Syf2, Syk, Sympk, Syn1, Syn2, Syn3, Syncrip,
Syne1, Syne2, Syne3, Syngap1, Syngr1, Syngr2, Syngr4, Synj1, Synj2, Synj2bp, Synm, Synpo, Synpo2, Synrg, Sypl1, Sys1, Syt12, Syt2, Syt3, Syt7, Syt8, Sytl1, Syvn1, Szrd1, Szt2,
Taar7a, Taar9, Tab1, Tab2, Tab3, Tacc1, Tacc2, Tacc3, Taco1, Tada1, Tada2a, Tada2b, Tada3, Taf1, Taf10, Taf11, Taf12, Taf13, Taf15, Taf1a, Taf1b, Taf1c, Taf1d, Taf3, Taf4,
Taf4b, Taf5, Taf5l, Taf6, Taf6l, Taf7, Taf8, Taf9, Tafa2, Tafa3, Tafa5, Tagln, Tagln2, Tal2, Taldo1, Tamalin, Tamm41, Tanc1, Tanc2, Tango2, Tango6, Tank, Taok1, Taok2, Taok3,
Tap1, Tap2, Tapbp, Tapbpl, Tapt1, Tarbp1, Tarbp2, Tardbp, Tars1, Tars2, Tars3, Tas1r1, Tas2r136, Tas2r41, Tasor, Tasor2, Tasp1, Tatdn1, Tatdn2, Tatdn3, Tax1bp1, Tax1bp3, Taz, Tbata, Tbc1d1,
Tbc1d10a, Tbc1d10b, Tbc1d10c, Tbc1d12, Tbc1d13, Tbc1d14, Tbc1d15, Tbc1d16, Tbc1d17, Tbc1d19, Tbc1d2, Tbc1d20, Tbc1d22a, Tbc1d22b, Tbc1d23, Tbc1d24, Tbc1d25, Tbc1d2b, Tbc1d31, Tbc1d32, Tbc1d4, Tbc1d5, Tbc1d7, Tbc1d8, Tbc1d8b,
Tbc1d9, Tbc1d9b, Tbcb, Tbcc, Tbccd1, Tbcd, Tbce, Tbcel, Tbck, Tbk1, Tbl1x, Tbl1xr1, Tbl2, Tbl3, Tbp, Tbpl1, Tbrg1, Tbrg4, Tbx15, Tbx18, Tbx2, Tbx20, Tbx3, Tbx5, Tbx6,
Tbxas1, Tcaf1, Tcaf2, Tcaim, Tcam1, Tcea1, Tcea2, Tcea3, Tceal5, Tceal7, Tceal8, Tceal9, Tceanc, Tceanc2, Tcerg1, Tcerg1l, Tcf12, Tcf19, Tcf25, Tcf3, Tcf4, Tcf7, Tcf7l2, Tchp, Tcim,
Tcirg1, Tcn2, Tcof1, Tcp1, Tcp11, Tcp11l1, Tcp11l2, Tcstv6a, Tcta, Tcte2, Tctn1, Tctn3, Tdg, Tdp1, Tdp2, Tdrd12, Tdrd3, Tdrd5, Tdrd7, Tdrkh, Tdrp, Tead2, Tead3, Tecpr1, Tecpr2,
Tecr, Tedc1, Tedc2, Teddm2, Tef, Tefm, Tekt5, Telo2, Ten1, Tenm3, Tenm4, Tent2, Tent4a, Tent4b, Tent5a, Tent5b, Tent5d, Tep1, Tepsin, Terf2, Terf2ip, Tert, Tes, Tesc, Tesk1,
Tesk2, Tesmin, Tet1, Tet2, Tet3, Tex10, Tex14, Tex19.1, Tex2, Tex22, Tex26, Tex261, Tex264, Tex30, Tex35, Tex48, Tex9, Tfam, Tfap2c, Tfap4, Tfb1m, Tfb2m, Tfcp2, Tfcp2l1, Tfdp1,
Tfdp2, Tfe3, Tfeb, Tfec, Tfg, Tfip11, Tfpi, Tfpi2, Tfpt, Tfr2, Tfrc, Tgds, Tgfa, Tgfb1, Tgfb1i1, Tgfb2, Tgfb3, Tgfbr1, Tgfbr2, Tgfbr3, Tgfbr3l, Tgfbrap1, Tgif1, Tgif2, Tgm2,
Tgm5, Tgs1, Tha1, Thada, Thap1, Thap11, Thap12, Thap2, Thap3, Thap4, Thap7, Thbd, Thbs1, Thbs2, Thbs3, Them4, Them6, Thg1l, Thnsl1, Thoc1, Thoc2l, Thoc3, Thoc6, Thop1, Thra,
Thrap3, Thrb, Thsd1, Thsd4, Thsd7a, Thtpa, Thumpd1, Thumpd2, Thumpd3, Thyn1, Tia1, Tial1, Tiam2, Ticam1, Ticrr, Tifa, Tifab, Tigar, Tigd2, Tigd3, Tigd5, Timcc, Timd5, Timeless, Timm10,
Timm10b, Timm13, Timm17a, Timm17b, Timm21, Timm22, Timm23, Timm29, Timm44, Timm50, Timm8b, Timm9, Timmdc1, Timp1, Timp2, Timp3, Tinagl1, Tinf2, Tiparp, Tipin, Tiprl, Tirap, Tjap1, Tjp1, Tjp2,
Tjp3, Tk1, Tk2, Tkfc, Tkt, Tlcd1, Tlcd2, Tlcd3a, Tlcd3b, Tlcd5, Tle1, Tle2, Tle3, Tle4, Tle6, Tlk1, Tlk2, Tll1, Tln1, Tlnrd1, Tlr1, Tlr3, Tlr4, Tlr6, Tlr9,
Tlx3, Tm2d1, Tm2d2, Tm2d3, Tm4sf1, Tm4sf4, Tm4sf5, Tm6sf1, Tm7sf2, Tm7sf3, Tm9sf1, Tm9sf2, Tm9sf3, Tm9sf4, Tm9sf5, Tma16, Tma7, Tmbim1, Tmbim4, Tmbim6, Tmc4, Tmc6, Tmc7, Tmc8, Tmcc1,
Tmcc2, Tmcc3, Tmco1, Tmco4, Tmed1, Tmed10, Tmed2, Tmed3, Tmed4, Tmed5, Tmed7, Tmed8, Tmed9, Tmeff2, Tmem100, Tmem101, Tmem106a, Tmem106b, Tmem106c, Tmem107, Tmem108, Tmem109, Tmem11, Tmem115, Tmem116,
Tmem117, Tmem120a, Tmem120b, Tmem123, Tmem125, Tmem126a, Tmem126b, Tmem127, Tmem128, Tmem129, Tmem131, Tmem131l, Tmem132a, Tmem132c, Tmem135, Tmem138, Tmem141, Tmem143, Tmem147, Tmem14a, Tmem14c, Tmem150a, Tmem151a, Tmem151b, Tmem156,
Tmem158, Tmem160, Tmem161a, Tmem161b, Tmem163, Tmem164, Tmem165, Tmem167, Tmem167b, Tmem168, Tmem169, Tmem170, Tmem170b, Tmem175, Tmem176a, Tmem176b, Tmem177, Tmem179b, Tmem18, Tmem183a, Tmem184a, Tmem184b, Tmem184c, Tmem185a, Tmem185b,
Tmem186, Tmem19, Tmem191, Tmem192, Tmem198, Tmem198b, Tmem200a, Tmem200b, Tmem201, Tmem203, Tmem205, Tmem208, Tmem209, Tmem214, Tmem216, Tmem217, Tmem218, Tmem219, Tmem220, Tmem221, Tmem222, Tmem223, Tmem229b, Tmem230, Tmem231,
Tmem232, Tmem234, Tmem237, Tmem240, Tmem242, Tmem243, Tmem245, Tmem247, Tmem248, Tmem25, Tmem256, Tmem258, Tmem259, Tmem260, Tmem263, Tmem266, Tmem267, Tmem268, Tmem270, Tmem271rt, Tmem275, Tmem33, Tmem35b, Tmem38a, Tmem38b,
Tmem39a, Tmem39b, Tmem40, Tmem41a, Tmem41b, Tmem42, Tmem43, Tmem44, Tmem45a, Tmem45b, Tmem50a, Tmem50b, Tmem51, Tmem53, Tmem59, Tmem60, Tmem62, Tmem63a, Tmem63b, Tmem63c, Tmem64, Tmem65, Tmem68, Tmem69, Tmem70,
Tmem74b, Tmem79, Tmem80, Tmem82, Tmem86a, Tmem87a, Tmem87b, Tmem8b, Tmem9, Tmem94, Tmem95, Tmem97, Tmem98, Tmem9b, Tmf1, Tmie, Tmod2, Tmod3, Tmod4, Tmpo, Tmprss11d, Tmprss13, Tmprss2, Tmprss7, Tmprss9,
Tmsb10, Tmsb4x, Tmt1a, Tmtc2, Tmtc3, Tmtc4, Tmub1, Tmub2, Tmx1, Tmx2, Tmx3, Tmx4, Tnc, Tnfaip1, Tnfaip2, Tnfaip3, Tnfaip8, Tnfaip8l1, Tnfaip8l2, Tnfaip8l3, Tnfrsf10b, Tnfrsf11a, Tnfrsf11b, Tnfrsf12a, Tnfrsf14,
Tnfrsf18, Tnfrsf1a, Tnfrsf1b, Tnfrsf21, Tnfrsf22, Tnfrsf23, Tnfrsf9, Tnfsf12, Tnfsf13, Tnfsf8, Tnfsfm13, Tnik, Tnip1, Tnip2, Tnk1, Tnks, Tnks2, Tnnc2, Tnni1, Tnni2, Tnni3, Tnnt1, Tnnt2, Tnnt3, Tnpo1,
Tnpo2, Tnpo3, Tnr, Tnrc18, Tnrc6b, Tnrc6c, Tns1, Tns3, Tns4, Tob1, Tob2, Toe1, Togaram1, Tollip, Tom1, Tom1l2, Tomm20, Tomm22, Tomm34, Tomm40, Tomm40l, Tomm5, Tomm6, Tomm7, Tomm70a,
Tomt, Top1, Top1mt, Top2a, Top2b, Top3a, Top3b, Topbp1, Topors, Tor1a, Tor1aip1, Tor1aip2, Tor1b, Tor2a, Tor3a, Tor4a, Tox, Tox4, Tpbg, Tpcn1, Tpcn2, Tpd52, Tpd52l1, Tpd52l2, Tpgs1,
Tpgs2, Tph1, Tph2, Tpi1, Tpk1, Tpm1, Tpm2, Tpm3, Tpmt, Tpp1, Tpp2, Tppp, Tppp3, Tpr, Tpra1, Tprg1l, Tprkb, Tprn, Tpsg1, Tpst1, Tpst2, Tpt1, Tpx2, Tra2a, Tra2b,
Trabd, Trabd2b, Tradd, Traf2, Traf3, Traf3ip3, Traf4, Traf5, Traf6, Traf7, Trafd1, Traip, Traj11, Traj16, Traj23, Traj24, Traj27, Traj28, Traj29, Traj30, Traj32, Traj33, Traj34, Traj59, Trak2,
Tram1, Tram1l1, Tram2, Trank1, Trap1, Trappc1, Trappc10, Trappc11, Trappc12, Trappc13, Trappc14, Trappc2, Trappc2b, Trappc2l, Trappc3, Trappc3l, Trappc4, Trappc5, Trappc6a, Trappc6b, Trappc8, Trappc9, Trav10d, Trav10n, Trav12-1,
Trav12-2, Trav12-3, Trav13-2, Trav17, Trav23, Trav3-1, Trav3-3, Trav3-4, Trav5-1, Trav5-4, Trav6-7-dv9, Trav8d-2, Trav8n-2, Trav9-2, Trbv12-1, Trbv12-2, Trbv2, Trbv20, Trbv26, Trbv3, Trdmt1, Trdn, Trdv1, Treml4, Trex1,
Trgv7, Triap1, Trib1, Trib2, Trib3, Trim12c, Trim13, Trim14, Trim16, Trim17, Trim2, Trim21, Trim23, Trim24, Trim25, Trim26, Trim27, Trim28, Trim3, Trim30a, Trim30b, Trim30d, Trim32, Trim34a, Trim34b,
Trim35, Trim36, Trim37, Trim39, Trim41, Trim44, Trim45, Trim46, Trim47, Trim54, Trim55, Trim56, Trim59, Trim6, Trim63, Trim65, Trim68, Trim69, Trim7, Trim80, Trio, Triobp, Trip10, Trip11, Trip12,
Trip13, Trip4, Trip6, Triqk, Trir, Trit1, Trmo, Trmt1, Trmt10a, Trmt10b, Trmt10c, Trmt11, Trmt112, Trmt13, Trmt1l, Trmt2a, Trmt2b, Trmt44, Trmt5, Trmt6, Trmt61a, Trmu, Trnau1ap, Trnp1, Trnt1,
Troap, Trp53, Trp53bp1, Trp53bp2, Trp53i11, Trp53i13, Trp53inp1, Trp53inp2, Trp53rka, Trp53rkb, Trpa1, Trpc1, Trpc3, Trpc4, Trpc4ap, Trpm4, Trpm5, Trpm7, Trpm8, Trps1, Trpt1, Trpv2, Trpv4, Trrap, Trub1,
Trub2, Tsacc, Tsc1, Tsc2, Tsc22d1, Tsc22d2, Tsc22d3, Tsc22d4, Tsen15, Tsen2, Tsen34, Tsen54, Tsfm, Tsg101, Tsga10, Tshr, Tshz1, Tshz2, Tsku, Tslp, Tsn, Tsnax, Tsnaxip1, Tspan1, Tspan12,
Tspan14, Tspan15, Tspan17, Tspan18, Tspan2, Tspan3, Tspan31, Tspan33, Tspan4, Tspan5, Tspan6, Tspan9, Tspear, Tspo, Tspoap1, Tspyl1, Tspyl2, Tspyl4, Tspyl5, Tsr1, Tsr2, Tsr3, Tssc4, Tssk6, Tst,
Tstd2, Tstd3, Ttbk2, Ttc1, Ttc13, Ttc14, Ttc16, Ttc17, Ttc19, Ttc21a, Ttc21b, Ttc23, Ttc24, Ttc27, Ttc28, Ttc3, Ttc32, Ttc33, Ttc39a, Ttc39b, Ttc39c, Ttc39d, Ttc4, Ttc41, Ttc5,
Ttc6, Ttc7, Ttc7b, Ttc8, Ttc9, Ttc9b, Ttc9c, Ttf1, Ttf2, Tti1, Tti2, Ttk, Ttl, Ttll1, Ttll10, Ttll11, Ttll12, Ttll13, Ttll4, Ttll5, Ttll6, Ttll7, Ttll8, Ttll9, Ttn,
Ttpa, Ttpal, Ttr, Ttyh1, Ttyh2, Ttyh3, Tuba1a, Tuba1b, Tuba1c, Tuba4a, Tubb2a, Tubb3, Tubb4b, Tubb5, Tubb6, Tubd1, Tube1, Tubg1, Tubgcp2, Tubgcp3, Tubgcp4, Tubgcp5, Tubgcp6, Tufm, Tuft1,
Tulp3, Tulp4, Tusc1, Tusc2, Tusc3, Tut1, Tut4, Tut7, Tvp23a, Tvp23b, Twf1, Twf2, Twist1, Twnk, Twsg1, Txlna, Txlnb, Txlng, Txn1, Txn2, Txndc11, Txndc12, Txndc15, Txndc16, Txndc17,
Txndc5, Txndc9, Txnip, Txnl1, Txnl4a, Txnl4b, Txnrd1, Txnrd2, Txnrd3, Tyms, Tyro3, Tyrp1, Tysnd1, Tyw1, Tyw2, Tyw3, Tyw5, Tzmp1, U2af1, U2af1l4, U2af2, U2surp, U90926, Uaca, Uap1,
Uap1l1, Uba1, Uba2, Uba3, Uba5, Uba52, Uba6, Uba7, Ubac1, Ubac2, Ubald1, Ubald2, Ubap1, Ubap2, Ubap2l, Ubash3b, Ubb, Ubc, Ube2a, Ube2b, Ube2c, Ube2d1, Ube2d2a, Ube2d3, Ube2e1,
Ube2e3, Ube2f, Ube2g1, Ube2g2, Ube2h, Ube2i, Ube2j1, Ube2j2, Ube2k, Ube2l3, Ube2l6, Ube2m, Ube2n, Ube2o, Ube2q1, Ube2q2, Ube2ql1, Ube2r2, Ube2s, Ube2t, Ube2v1, Ube2v2, Ube2w, Ube2z, Ube3a,
Ube3b, Ube3c, Ube3d, Ube4a, Ube4b, Ubfd1, Ubiad1, Ubl3, Ubl4a, Ubl5, Ubl7, Ublcp1, Ubn1, Ubn2, Ubox5, Ubp1, Ubqln1, Ubqln2, Ubqln4, Ubr1, Ubr2, Ubr3, Ubr4, Ubr5, Ubr7,
Ubtd1, Ubtd2, Ubxn1, Ubxn11, Ubxn2a, Ubxn2b, Ubxn4, Ubxn6, Ubxn7, Ubxn8, Uchl3, Uchl4, Uchl5, Uck1, Uck2, Uckl1, Ucp2, Ucp3, Uevld, Ufc1, Ufd1, Ufl1, Ufm1, Ufsp1, Ufsp2,
Ugcg, Ugdh, Uggt1, Uggt2, Ugp2, Ugt1a1, Ugt1a10, Ugt1a6a, Uhmk1, Uhrf1, Uhrf2, Uimc1, Ulbp1, Ulk1, Ulk2, Ulk3, Ulk4, Umad1, Unc119, Unc119b, Unc13a, Unc13b, Unc13c, Unc13d, Unc45a,
Unc45b, Unc50, Unc5b, Unc5c, Unc80, Unc93b1, Ung, Unk, Unkl, Upb1, Upf1, Upf2, Upf3a, Upf3b, Upk1a, Upk2, Upk3bl, Upp1, Upp2, Uprt, Uqcc1, Uqcc2, Uqcc3, Uqcc4, Uqcc5,
Uqcc6, Uqcr10, Uqcr11, Uqcrb, Uqcrc1, Uqcrc2, Uqcrfs1, Uqcrh, Uqcrq, Urad, Urb1, Urb2, Urgcp, Uri1, Urm1, Urod, Uros, Usb1, Use1, Usf1, Usf2, Usf3, Ush1g, Ushbp1, Uso1,
Usp1, Usp10, Usp12, Usp13, Usp14, Usp15, Usp16, Usp18, Usp19, Usp2, Usp20, Usp21, Usp22, Usp24, Usp25, Usp27x, Usp28, Usp29, Usp3, Usp30, Usp31, Usp32, Usp33, Usp34, Usp35,
Usp36, Usp37, Usp38, Usp39, Usp4, Usp40, Usp42, Usp43, Usp45, Usp46, Usp47, Usp48, Usp49, Usp5, Usp53, Usp6nl, Usp8, Usp9x, Uspl1, Ust, Utp11, Utp14a, Utp15, Utp18, Utp20,
Utp23, Utp25, Utp3, Utp4, Utp6, Utrn, Uty, Uvrag, Uvssa, Uxs1, Uxt, Vac14, Vamp1, Vamp2, Vamp3, Vamp4, Vamp5, Vamp8, Vangl1, Vangl2, Vapa, Vapb, Vars1, Vars2, Vash2,
Vasn, Vasp, Vat1l, Vav1, Vav2, Vav3, Vax2, Vbp1, Vcam1, Vcan, Vcf1, Vcf2, Vcl, Vcp, Vcpip1, Vcpkmt, Vdac1, Vdac2, Vdac3, Vegfa, Vegfb, Vegfc, Vegfd, Vezf1, Vezt,
Vgf, Vgll3, Vgll4, Vhl, Vil1, Vim, Vipas39, Vipr1, Virma, Vit, Vkorc1, Vkorc1l1, Vldlr, Vma12, Vma21, Vma22, Vmac, Vmn1r12, Vmn1r23, Vmn1r35, Vmn1r4, Vmn2r3, Vmn2r93, Vmp1, Vopp1,
Vpreb1a, Vps11, Vps13a, Vps13b, Vps13c, Vps13d, Vps16, Vps18, Vps25, Vps26a, Vps26b, Vps26c, Vps28, Vps29, Vps33a, Vps33b, Vps35, Vps35l, Vps36, Vps37a, Vps37b, Vps37c, Vps37d, Vps39, Vps41,
Vps45, Vps4a, Vps4b, Vps50, Vps51, Vps52, Vps53, Vps54, Vps72, Vps8, Vps9d1, Vrk1, Vrk2, Vrk3, Vsig10, Vsir, Vsnl1, Vstm5, Vta1, Vti1a, Vti1b, Vwa1, Vwa3a, Vwa3b, Vwa5a,
Vwa7, Vwa8, Vwf, Wac, Wapl, Wars1, Wars2, Wasf1, Wasf2, Washc1, Washc2, Washc3, Washc4, Washc5, Wasl, Wbp1, Wbp11, Wbp1l, Wbp2, Wbp4, Wdcp, Wdfy1, Wdfy2, Wdfy3, Wdhd1,
Wdpcp, Wdr1, Wdr11, Wdr12, Wdr13, Wdr17, Wdr18, Wdr19, Wdr24, Wdr25, Wdr26, Wdr3, Wdr31, Wdr33, Wdr35, Wdr36, Wdr37, Wdr38, Wdr4, Wdr41, Wdr43, Wdr44, Wdr45, Wdr45b, Wdr46,
Wdr47, Wdr48, Wdr5, Wdr53, Wdr54, Wdr55, Wdr59, Wdr5b, Wdr6, Wdr62, Wdr7, Wdr70, Wdr73, Wdr74, Wdr75, Wdr76, Wdr77, Wdr81, Wdr83, Wdr83os, Wdr89, Wdr90, Wdr91, Wdr93, Wdsub1,
Wdtc1, Wee1, Wee2, Wfdc10, Wfdc3, Wfdc5, Wfikkn1, Wfikkn2, Wfs1, Whamm, Whr1, Whrn, Wif1, Wipf1, Wipf2, Wipf3, Wipi1, Wipi2, Wiz, Wnk1, Wnk4, Wnt1, Wnt10a, Wnt11, Wnt16,
Wnt4, Wnt5a, Wnt5b, Wnt7a, Wnt7b, Wnt9a, Wrap53, Wrap73, Wrn, Wrnip1, Wsb1, Wsb2, Wscd1, Wtap, Wtip, Wwc1, Wwc2, Wwox, Wwp1, Wwp2, Wwtr1, Xab2, Xbp1, Xcl1, Xiap,
Xk, Xkr5, Xkr6, Xkr8, Xlr3b, Xlr4a, Xndc1, Xntrpc, Xpa, Xpc, Xpnpep1, Xpnpep3, Xpo1, Xpo4, Xpo5, Xpo6, Xpo7, Xpot, Xpr1, Xrcc1, Xrcc2, Xrcc3, Xrcc4, Xrcc5, Xrcc6,
Xrn1, Xrn2, Xrra1, Xtbd1, Xxylt1, Xylb, Xylt1, Xylt2, Yae1d1, Yaf2, Yap1, Yars1, Yars2, Ybey, Ybx1, Ydjc, Yeats2, Yeats4, Yes1, Yif1a, Yif1b, Yipf1, Yipf2, Yipf3, Yipf4,
Yipf5, Yipf6, Yjefn3, Yju2, Yju2b, Ykt6, Ylpm1, Yme1l1, Yod1, Ypel1, Ypel3, Ypel4, Ypel5, Yrdc, Ythdc1, Ythdf1, Ythdf2, Ythdf3, Ywhab, Ywhae, Ywhag, Ywhah, Ywhaq, Ywhaz, Yy1,
Yy2, Zbbx, Zbed3, Zbed4, Zbed6, Zbp1, Zbtb1, Zbtb10, Zbtb11, Zbtb12, Zbtb14, Zbtb16, Zbtb17, Zbtb18, Zbtb20, Zbtb21, Zbtb22, Zbtb24, Zbtb25, Zbtb26, Zbtb3, Zbtb33, Zbtb34, Zbtb35, Zbtb37,
Zbtb38, Zbtb39, Zbtb4, Zbtb40, Zbtb41, Zbtb42, Zbtb43, Zbtb44, Zbtb45, Zbtb46, Zbtb48, Zbtb49, Zbtb5, Zbtb6, Zbtb7a, Zbtb7b, Zbtb7c, Zbtb8a, Zbtb8os, Zbtb9, Zc2hc1a, Zc2hc1c, Zc3h10, Zc3h11a, Zc3h12a,
Zc3h12b, Zc3h12c, Zc3h12d, Zc3h13, Zc3h14, Zc3h15, Zc3h18, Zc3h3, Zc3h4, Zc3h6, Zc3h7a, Zc3hav1, Zc3hav1l, Zc3hc1, Zc4h2, Zcchc10, Zcchc14, Zcchc17, Zcchc2, Zcchc24, Zcchc3, Zcchc4, Zcchc7, Zcchc8, Zcchc9,
Zcrb1, Zcwpw1, Zdhhc1, Zdhhc12, Zdhhc13, Zdhhc16, Zdhhc17, Zdhhc18, Zdhhc19, Zdhhc2, Zdhhc20, Zdhhc21, Zdhhc23, Zdhhc24, Zdhhc3, Zdhhc4, Zdhhc5, Zdhhc6, Zdhhc7, Zdhhc8, Zeb1, Zeb2, Zer1, Zfand1, Zfand2a,
Zfand2b, Zfand3, Zfand4, Zfand5, Zfand6, Zfas1, Zfat, Zfc3h1, Zfhx2, Zfhx3, Zfp1003, Zfp1004, Zfp1006, Zfp1008, Zfp101, Zfp105, Zfp106, Zfp109, Zfp11, Zfp110, Zfp111, Zfp112, Zfp113, Zfp114, Zfp119a,
Zfp119b, Zfp12, Zfp120, Zfp128, Zfp13, Zfp141, Zfp142, Zfp143, Zfp146, Zfp148, Zfp157, Zfp160, Zfp169, Zfp174, Zfp180, Zfp182, Zfp184, Zfp189, Zfp2, Zfp202, Zfp207, Zfp212, Zfp213, Zfp217, Zfp219,
Zfp229, Zfp235, Zfp236, Zfp24, Zfp248, Zfp251, Zfp26, Zfp260, Zfp263, Zfp267, Zfp27, Zfp273, Zfp276, Zfp277, Zfp28, Zfp280b, Zfp280c, Zfp280d, Zfp281, Zfp282, Zfp287, Zfp292, Zfp3, Zfp30, Zfp316,
Zfp318, Zfp319, Zfp322a, Zfp324, Zfp326, Zfp329, Zfp334, Zfp335, Zfp341, Zfp345, Zfp346, Zfp35, Zfp354a, Zfp354b, Zfp354c, Zfp358, Zfp36, Zfp362, Zfp365, Zfp367, Zfp369, Zfp36l1, Zfp36l2, Zfp37, Zfp382,
Zfp383, Zfp384, Zfp385a, Zfp385b, Zfp386, Zfp39, Zfp395, Zfp397, Zfp398, Zfp40, Zfp407, Zfp408, Zfp41, Zfp410, Zfp414, Zfp418, Zfp420, Zfp422, Zfp426, Zfp428, Zfp429, Zfp438, Zfp444, Zfp446, Zfp449,
Zfp451, Zfp454, Zfp455, Zfp456, Zfp457, Zfp458, Zfp46, Zfp462, Zfp467, Zfp472, Zfp473, Zfp493, Zfp503, Zfp507, Zfp51, Zfp511, Zfp512, Zfp512b, Zfp513, Zfp516, Zfp518a, Zfp518b, Zfp521, Zfp523, Zfp524,
Zfp526, Zfp532, Zfp536, Zfp54, Zfp551, Zfp553, Zfp558, Zfp560, Zfp563, Zfp566, Zfp568, Zfp57, Zfp574, Zfp579, Zfp58, Zfp580, Zfp583, Zfp592, Zfp593, Zfp595, Zfp597, Zfp598, Zfp60, Zfp605, Zfp606,
Zfp607b, Zfp609, Zfp61, Zfp617, Zfp619, Zfp62, Zfp622, Zfp623, Zfp628, Zfp629, Zfp637, Zfp638, Zfp639, Zfp64, Zfp644, Zfp646, Zfp65, Zfp652, Zfp653, Zfp655, Zfp658, Zfp661, Zfp663, Zfp664, Zfp667,
Zfp668, Zfp672, Zfp677, Zfp68, Zfp687, Zfp688, Zfp689, Zfp69, Zfp691, Zfp692, Zfp696, Zfp697, Zfp7, Zfp703, Zfp704, Zfp706, Zfp707, Zfp708, Zfp710, Zfp712, Zfp715, Zfp719, Zfp729a, Zfp729b, Zfp738,
Zfp74, Zfp740, Zfp746, Zfp747, Zfp747l1, Zfp748, Zfp759, Zfp760, Zfp763, Zfp764, Zfp764l1, Zfp768, Zfp770, Zfp771, Zfp773, Zfp777, Zfp784, Zfp786, Zfp787, Zfp788, Zfp790, Zfp791, Zfp799, Zfp800, Zfp804b,
Zfp808, Zfp809, Zfp81, Zfp810, Zfp811, Zfp819, Zfp820, Zfp821, Zfp825, Zfp827, Zfp830, Zfp839, Zfp84, Zfp846, Zfp85, Zfp865, Zfp866, Zfp867, Zfp868, Zfp87, Zfp871, Zfp872, Zfp874a, Zfp874b, Zfp879,
Zfp882, Zfp9, Zfp90, Zfp91, Zfp93, Zfp932, Zfp933, Zfp935, Zfp937, Zfp938, Zfp94, Zfp940, Zfp941, Zfp945, Zfp946, Zfp947, Zfp948, Zfp949, Zfp950, Zfp951, Zfp952, Zfp953, Zfp954, Zfp956, Zfp958,
Zfp959, Zfp960, Zfp961, Zfp963, Zfp970, Zfp971, Zfp974, Zfp975, Zfp981, Zfp988, Zfp994, Zfp995, Zfpl1, Zfpm1, Zfpm2, Zfr, Zfr2, Zfx, Zfyve1, Zfyve16, Zfyve19, Zfyve21, Zfyve26, Zfyve27, Zfyve28,
Zfyve9, Zgpat, Zgrf1, Zhx1, Zhx2, Zhx3, Zic1, Zic3, Zic4, Zik1, Zim1, Zkscan1, Zkscan14, Zkscan17, Zkscan3, Zkscan4, Zkscan5, Zkscan6, Zkscan8, Zmat1, Zmat2, Zmat3, Zmat5, Zmiz1, Zmiz2,
Zmpste24, Zmym1, Zmym2, Zmym3, Zmym4, Zmym5, Zmym6, Zmynd10, Zmynd11, Zmynd12, Zmynd19, Zmynd8, Znfx1, Zng1, Znhit1, Znhit2, Znhit3, Znhit6, Znrd2, Znrf1, Znrf2, Znrf3, Zp1, Zpbp, Zpbp2,
Zpr1, Zranb1, Zranb2, Zranb3, Zrsr2, Zrsr2-ps1, Zscan10, Zscan12, Zscan2, Zscan20, Zscan21, Zscan22, Zscan25, Zscan26, Zscan29, Zswim1, Zswim2, Zswim3, Zswim4, Zswim6, Zswim7, Zswim8, Zswim9, Zup1, Zw10,
Zwilch, Zwint, Zxdc, Zyg11b, Zyx, Zzef1, Zzz3
